Stem Cell Skin Mouse
Mus musculus, Enrichr library CellMarker 2024

Set type: marker genes of a cell type
Resource: http://bio-bigdata.hrbmu.edu.cn/CellMarker/

Genes (13):
Bmi1, Bmp4, Cspg4, Cxcr4, Krt15, Krt7, Lgr5, Msi1, Nanog, Pou5f1, Prom1, Slc2a13, Sox2
